# yolk sac visceral endoderm

Organism: Mus musculus
Source: Alliance of Genome Resources curated wild-type expression
Aspect: anatomical structure

Genes expressed here (29):
- Xist (inactive X specific transcripts): (TS21, RT-PCR) PMID:15992549
- Vil1 (villin 1): (TS17, western) PMID:2686960
- Smarca4 (SWI/SNF related, matrix associated, actin dependent regulator of chromatin, subfamily a, member 4): (TS17, immunohistochemistry) PMID:18206867
- Lcp1 (lymphocyte cytosolic protein 1): (TS17, western) PMID:2686960; (TS17, immunohistochemistry) PMID:7655078; 1 more
- Phlda2 (pleckstrin homology like domain, family A, member 2): (TS17, RNA in situ) PMID:10594239
- Pls3 (plastin 3 (T-isoform)): (TS17, western) PMID:2686960; (TS17, immunohistochemistry) PMID:2686960
- Ggt1 (gamma-glutamyltransferase 1): (TS21, immunohistochemistry) PMID:7641802
- Pls1 (plastin 1 (I-isoform)): (TS17, immunohistochemistry) PMID:2686960; (TS17, immunohistochemistry) PMID:7655078; 1 more
- Pdgfb (platelet derived growth factor subunit B): (TS20, RNA in situ) PMID:7588258; (TS20, immunohistochemistry) PMID:7588258
- Scarb1 (scavenger receptor class B, member 1): (TS20, immunohistochemistry) PMID:23221804; (TS20, immunohistochemistry) PMID:9548583
- Ctsd (cathepsin D): (TS19, immunohistochemistry) PMID:1372572
- Slc20a1 (solute carrier family 20, member 1): (TS19, immunohistochemistry) PMID:25138534
- Adgre1 (adhesion G protein-coupled receptor E1): (TS21, immunohistochemistry) PMID:9560474
- Fgf2 (fibroblast growth factor 2): (TS19, immunohistochemistry) PMID:1372572; (TS17, immunohistochemistry) PMID:1372572
- Pdgfrb (platelet derived growth factor receptor, beta polypeptide): (TS20, immunohistochemistry) PMID:7588258
- Mrc1 (mannose receptor, C type 1): (TS21, immunohistochemistry) PMID:9560474
- Mt1 (metallothionein 1): (TS17, northern) PMID:2612380; (TS19, northern) PMID:2612380; 1 more
- Serpina1: (TS19, immunohistochemistry) PMID:1372572
- F2 (coagulation factor II): (TS21, RNA in situ) PMID:9636195
- Sparc (secreted acidic cysteine rich glycoprotein): (TS20, northern) PMID:3384223
- Cpgi5563: (TS20, RT-PCR) PMID:31354981
- Gkn2 (gastrokine 2): (TS21, immunohistochemistry) PMID:25290738
- Pdgfa (platelet derived growth factor, alpha): (TS20, immunohistochemistry) PMID:7588258
- Ipp (IAP promoted placental gene): (TS21, northern) PMID:1905535
- Trim71 (tripartite motif-containing 71): (TS17, immunohistochemistry) PMID:20824311
- Cd44 (CD44 antigen): (TS17, immunohistochemistry) PMID:7507029
- Fgfr1 (fibroblast growth factor receptor 1): (TS19, immunohistochemistry) PMID:1372572; (TS19, northern) PMID:1372572
- Ceacam1 (CEA cell adhesion molecule 1): (TS17, immunohistochemistry) PMID:8896983
- Pdgfra (platelet derived growth factor receptor, alpha polypeptide): (TS20, immunohistochemistry) PMID:7588258

Identifier: EMAPA:35929
Parent terms: part of yolk sac endoderm
